Organism: Homo sapiens
Source: miEAA, GO Annotations indirect mature

microRNAs (92):
- hsa-miR-10a-5p
- hsa-miR-1182
- hsa-miR-1228-3p
- hsa-miR-122b-5p
- hsa-miR-1233-3p
- hsa-miR-129-5p
- hsa-miR-1291
- hsa-miR-1303
- hsa-miR-1304-3p
- hsa-miR-132-3p
- hsa-miR-141-5p
- hsa-miR-142-3p
- hsa-miR-148a-3p
- hsa-miR-148b-3p
- hsa-miR-152-3p
- hsa-miR-181a-5p
- hsa-miR-1825
- hsa-miR-199a-5p
- hsa-miR-199b-5p
- hsa-miR-2115-5p
- hsa-miR-216b-3p
- hsa-miR-30c-1-3p
- hsa-miR-30c-2-3p
- hsa-miR-3149
- hsa-miR-3171
- hsa-miR-3192-5p
- hsa-miR-329-3p
- hsa-miR-335-5p
- hsa-miR-362-3p
- hsa-miR-3663-5p
- hsa-miR-3668
- hsa-miR-3925-3p
- hsa-miR-3941
- hsa-miR-4270
- hsa-miR-4292
- hsa-miR-4423-5p
- hsa-miR-4441
- hsa-miR-4474-3p
- hsa-miR-4486
- hsa-miR-4521
- hsa-miR-4524a-3p
- hsa-miR-4524b-3p
- hsa-miR-4639-3p
- hsa-miR-4649-5p
- hsa-miR-466
- hsa-miR-4672
- hsa-miR-4687-5p
- hsa-miR-4691-5p
- hsa-miR-4701-5p
- hsa-miR-4732-5p
- hsa-miR-4735-5p
- hsa-miR-4775
- hsa-miR-4781-3p
- hsa-miR-4794
- hsa-miR-508-5p
- hsa-miR-514b-5p
- hsa-miR-590-3p
- hsa-miR-603
- hsa-miR-6131
- hsa-miR-615-3p
- hsa-miR-644a
- hsa-miR-648
- hsa-miR-6501-5p
- hsa-miR-6512-3p
- hsa-miR-661
- hsa-miR-664a-5p
- hsa-miR-6720-5p
- hsa-miR-6729-5p
- hsa-miR-6731-5p
- hsa-miR-6749-3p
- hsa-miR-6754-5p
- hsa-miR-6765-3p
- hsa-miR-6775-3p
- hsa-miR-6788-5p
- hsa-miR-6791-5p
- hsa-miR-6792-3p
- hsa-miR-6794-3p
- hsa-miR-6827-5p
- hsa-miR-6843-3p
- hsa-miR-6848-3p
- hsa-miR-6849-3p
- hsa-miR-6873-5p
- hsa-miR-6878-5p
- hsa-miR-7-5p
- hsa-miR-744-3p
- hsa-miR-759
- hsa-miR-766-3p
- hsa-miR-7703
- hsa-miR-8085
- hsa-miR-8485
- hsa-miR-939-3p
- hsa-miR-98-5p

microRNA set: acetylcholine receptor activity (GO:0015464)
